orofacial cleft
Caenorhabditis elegans, Alliance of Genome Resources disease annotations

A physical disorder that is characterized by cleft lip and/or cleft palate that result in feeding, speech and hearing problems caused by failures during development.

Identifier: DOID:0050567
Synonyms: CLEFT LIP/PALATE; cleft lip or cleft palate; nonsyndromic cleft lip/palate; nonsyndromic orofacial cleft; OFC; orofacial clefting
Parent terms: is a physical disorder; is a syndrome; is a Jaw Abnormalities; is a Mouth Abnormalities; is a lip disease
Child terms with annotated genes: craniofaciocardiohepatic syndrome (1); orofacial cleft 5 (1); orofacial cleft 10 (1); orofacial cleft 11 (1); orofacial cleft 15 (1); cleft palate (37); cleft lip (18)
Evidence codes: IEA electronic annotation

Associated genes (13):
- acs-19 (Acetyl-coenzyme A synthetase): implicated via orthology, IEA based on ACSS2 (Hsa)
- aptf-1 (Transcription factor aptf-1): implicated via orthology, IEA based on Tfap2a (Mmu)
- aptf-2 (Transcription factor aptf-2): implicated via orthology, IEA based on Tfap2a (Mmu)
- F27C1.11 (Doublecortin domain-containing protein): implicated via orthology, IEA based on LOXHD1 (Hsa)
- gst-10 (Glutathione S-transferase P 10;glutathione transferase): implicated via orthology, IEA based on GSTM1 (Hsa)
- gst-23 (Glutathione S-transferase): implicated via orthology, IEA based on GSTM1 (Hsa)
- nmy-1 (Myosin-11): implicated via orthology, IEA based on MYH9 (Hsa)
- nmy-2 (Myosin-11): implicated via orthology, IEA based on MYH9 (Hsa)
- phyh-1 (phytanoyl-CoA dioxygenase): implicated via orthology, IEA based on PHYH (Hsa)
- scl-19 (SCP domain-containing protein): implicated via orthology, IEA based on crispld2 (Dre)
- unc-62 (Homeobox protein unc-62): implicated via orthology, IEA based on MEIS2 (Hsa)
- vab-15 (Homeobox protein vab-15): implicated via orthology, IEA based on Msx1 (Mmu)
- ZK550.6 (putative phytanoyl-CoA dioxygenase): implicated via orthology, IEA based on PHYH (Hsa)

Further genes annotated to more specific terms (47):
- ben-1 (Tubulin beta chain)
- cam-1 (Tyrosine-protein kinase receptor cam-1)
- cap-2 (F-actin-capping protein subunit beta)
- cdc-42 (Cell division control protein 42 homolog)
- ceh-33 (Homeobox protein ceh-33)
- ceh-43 (Homeobox domain-containing protein;Homeobox protein ceh-43)
- ceh-53 (Homeobox domain-containing protein)
- col-104 (Nematode cuticle collagen N-terminal domain-containing protein)
- col-121 (Nematode cuticle collagen N-terminal domain-containing protein)
- daf-4 (Cell surface receptor daf-4;Serine/threonine-protein kinase receptor;receptor protein serine/threonine kinase)
- dbl-1 (Protein dbl-1)
- dsc-1 (Homeobox protein dsc-1)
- dve-1 (Homeobox protein dve-1)
- ebp-1 (microtubule End Binding Protein)
- ebp-2 (Calponin homology domain-containing protein)
- ebp-3 (EB1 C-terminal domain-containing protein)
- egl-15 (Myoblast growth factor receptor egl-15;receptor protein-tyrosine kinase)
- F59C12.3 (Angiomotin_C domain-containing protein)
- fkh-6 (Forkhead transcription factor fkh-6)
- fln-1 (Calponin-homology (CH) domain-containing protein;FiLamiN (actin binding protein) homolog)
- folt-1 (Folate transporter 1)
- grh-1 (GRHL1/CP2 C-terminal domain-containing protein;Grainyhead-like protein 1 homolog;Grh/CP2 DB domain-containing protein)
- hmg-6 (HMG box domain-containing protein)
- jac-1 (Fibronectin type-III domain-containing protein;Juxtamembrane domain-associated catenin)
- K07E3.4 (formate--tetrahydrofolate ligase)
- let-756 (Protein let-756)
- lsd-1 (Lysine-specific histone demethylase)
- madd-2 (E3 ubiquitin-protein ligase TRIM9)
- mthf-1 (putative methylenetetrahydrofolate reductase (NADPH))
- pezo-1 (Piezo-type mechanosensitive ion channel component 1)
- prmt-1 (Protein arginine N-methyltransferase 1)
- rol-1 (Nematode cuticle collagen N-terminal domain-containing protein)
- sdn-1 (Syndecan;putative syndecan)
- sea-1 (T-box transcription factor 18)
- sma-6 (Serine/threonine-protein kinase receptor sma-6)
- smo-1 (Small ubiquitin-related modifier)
- spr-5 (Lysine-specific histone demethylase 1)
- spv-1 (F-BAR domain-containing protein;Spermathecal Physiology Variant)
- tbb-1 (Tubulin beta chain)
- tbb-4 (Tubulin beta-4 chain)
- tbx-33 (Putative T-box protein 33)
- tbx-43 (T-box domain-containing protein)
- tbx-9 (T-box transcription factor tbx-9)
- ufd-1 (Ubiquitin fusion degradation protein 1 homolog)
- Y92H12A.2 (E3 ubiquitin-protein ligase;HECT-type E3 ubiquitin transferase)
- yap-1 (Yes-associated protein homolog 1)
- ZC250.2 (N-acetylgalactosaminide beta-1,3-galactosyltransferase)
